DBF4 (Saccharomyces cerevisiae): relations recorded in curated interaction databases

DBF4 interacts with CCR4 (BioGRID) [PMID 29158339]; CDC20 (BioGRID) [PMID 25287299]; CDC21 (BioGRID) [PMID 19692334]; CDC7 (IntAct/BioGRID) [PMID 8066465, 8474449, 8657159, 8943332, 9790600, 10049915 and 16 more]; DSN1 (BioGRID) [PMID 21107429]; MCM10 (BioGRID) [PMID 27751725, 28510759]; MCM2 (BioGRID) [PMID 9407029, 16107698, 19692334, 20436286, 23499444, 23549044]; MCM3 (BioGRID) [PMID 19692334]; MCM5 (BioGRID) [PMID 19692334]; MCM6 (BioGRID) [PMID 19692334, 23549044]; MCM7 (BioGRID) [PMID 19692334]; MRC1 (IntAct) [PMID 16554755]; ORC2 (BioGRID) [PMID 12441400, 16107698, 20436286]; ORC3 (BioGRID) [PMID 12441400, 16547092]; ORC5 (BioGRID) [PMID 12441400]; ORC6 (BioGRID) [PMID 12441400]; PTH2 (IntAct) [PMID 16554755]; RAD53 (IntAct/BioGRID) [PMID 10049915, 12441400, 16107698, 20436286, 20835227, 21098477 and 4 more]; RIF1 (BioGRID) [PMID 24532715]; SSA1 (IntAct) [PMID 19536198]; VPS45 (IntAct) [PMID 16554755].
DBF4 is in a complex with CDC7 (IntAct) [PMID 14681455, 28025497].